Organism: Schizosaccharomyces pombe
Source: PomBase single-locus phenotype annotations

Genes whose perturbation gives this phenotype (2):
- rhp6 (ubiquitin-conjugating enzyme E2 2): rhp6delta (deletion, reporter gene assay) PMID:12417737
- ubc15 (ubiquitin-conjugating enzyme Ubc15): ubc15+ (wild_type, Overexpression, reporter gene assay) PMID:12417737

Further genes annotated to more specific terms (37):
ash2, atf1, brl1, brl2, cbp1, clr3, clr4, cti6, cut3, cut8, dep1, epe1, eri1, gcn5, hos2, hrp1, htb1, iec1, ies4, leo1, lsd1, lsd2, msc1, mst2, paf1,
png2, rfp1, rpt3, rpt4, sdc1, set1, shf1, shg1, sir2, spc34, SPOM_SPBC215.06C, ubp3

Phenotype: increased chromatin silencing
A transcription regulation phenotype observed in the vegetative growth phase of the life cycle in which chromatin silencing is increased. Chromatin silencing is the observed effect of processes that repress transcription in a region of the genome that is normally assembled into heterochromatin or CENP-A-containing chromatin (the latter is found at the centromere central core).
Identifier: FYPO:0004540
Synonyms: increased chromatin silencing during vegetative growth
Parent terms: is a abnormal chromatin silencing
Child terms with annotated genes: increased chromatin silencing at subtelomere (10); increased chromatin silencing at centromere (31); increased chromatin silencing at rDNA (2)
